Organism: Xenopus laevis
Source: Gene Ontology annotations
Aspect: biological process
Evidence codes: IDA direct assay; IEA electronic annotation

Genes annotated directly (3):
- h1-0.S (H1.0 linker histone S homeolog): acts upstream of or within, IDA PMID:28475873
- ncapd2.S (non-SMC condensin I complex subunit D2 S homeolog): acts upstream of or within, IEA
- ncaph2.L (non-SMC condensin II complex subunit H2 L homeolog): acts upstream of or within, IEA

Further genes annotated to more specific terms (5):
ncapd3.L, ncapg.L, ncaph.L, ncaph.S, smc4.L

GO term: chromosome condensation
The progressive compaction of dispersed interphase chromatin into threadlike chromosomes prior to mitotic or meiotic nuclear division, or during apoptosis, in eukaryotic cells.
Identifier: GO:0030261
Synonyms: eukaryotic chromosome condensation; nuclear chromosome condensation
Parent terms: is a chromosome organization
Child terms with annotated genes: mitotic chromosome condensation (6)
